GO term: cellular response to prostaglandin D stimulus
Species: Macaca mulatta
Database: Gene Ontology annotations
Description: Any process that results in a change in state or activity of a cell (in terms of movement, secretion, enzyme production, gene expression, etc.) as a result of a prostagladin D stimulus.
Identifier: GO:0071799
Parent terms: is a cellular response to prostaglandin stimulus; is a response to prostaglandin D; is a cellular response to alcohol; is a cellular response to ketone
Aspect: biological process
Evidence codes: IEA electronic annotation; ISS sequence or structural similarity

Genes annotated directly (1):
- AKR1C1 (aldo-keto reductase family 1, member C1 (dihydrodiol dehydrogenase 1; 20-alpha (3-alpha)-hydroxysteroid dehydrogenase)): involved in, ISS (occurs in epithelial cell of prostate)

Genes annotated directly: involved in, IEA (4):
ANKRD13C, LOC711440, PTGDR, PTGFR
